# camphor

Organism: Homo sapiens
Source: DSigDB
Evidence: PubChem bioassay activity

Targets (2):
- ALDH1A1 (aldehyde dehydrogenase 1 family member A1): Potency 7.0795 uM
- ESR1 (estrogen receptor 1): Potency 1.9953 uM
